# rRNA modification

Organism: Rattus norvegicus
Source: Gene Ontology annotations
Aspect: biological process
Evidence codes: IBA biological aspect of ancestor; IEA electronic annotation

The covalent alteration of one or more nucleotides within an rRNA molecule to produce an rRNA molecule with a sequence that differs from that coded genetically.

Genes annotated directly (1):
- Mrm1 (mitochondrial rRNA methyltransferase 1): involved in, IBA

Genes annotated directly: involved in, IEA (4):
Dimt1 Nat10 Tfb1m Tfb2m

Further genes annotated to more specific terms (26):
- Emg1 (EMG1 N1-specific pseudouridine methyltransferase)
- Zcchc4 (zinc finger CCHC-type containing 4)
- Fbl (fibrillarin rRNA 2'-O-methyltransferase)
- Nsun5 (NOP2/Sun RNA methyltransferase 5)
- Bud23 (BUD23, rRNA methyltransferase and ribosome maturation factor)
- Mrm3 (mitochondrial rRNA methyltransferase 3)
- Mrm2 (mitochondrial rRNA methyltransferase 2)
- Dkc1 (dyskerin pseudouridine synthase 1)
- Rpusd2 (RNA pseudouridine synthase domain containing 2)
- Mettl5 (methyltransferase 5, N6-adenosine)
- Rpusd4 (RNA pseudouridine synthase D4)
- Nop10l1 (NOP10 ribonucleoprotein like 1)
- Trmt112 (tRNA methyltransferase activator subunit 11-2)
- Rpusd3 (RNA pseudouridine synthase D3)
- Nhp2 (NHP2 ribonucleoprotein)
- Gar1 (GAR1 ribonucleoprotein)
- Nop2 (NOP2 nucleolar protein)
- Alg9 (ALG9, alpha-1,2-mannosyltransferase)
- Ftsj3 (FtsJ RNA 2'-O-methyltransferase 3)
- Tsr3 (TSR3 ribosome maturation factor)
- Fbll1 (fibrillarin like rRNA 2'-O-methyltransferase 1)
- Nsun4 (NOP2/Sun RNA methyltransferase 4)
- Nop10 (NOP10 ribonucleoprotein)
- Spout1 (SPOUT domain containing methyltransferase 1)
- Mettl15 (methyltransferase 15, mitochondrial 12S rRNA N4-cytidine)
- Nsun6 (NOP2/Sun RNA methyltransferase 6)

Identifier: GO:0000154
Parent terms: is a rRNA processing; is a RNA modification
Child terms with annotated genes: rRNA pseudouridine synthesis (9); rRNA methylation (21); rRNA acetylation (1)
